Organism: Homo sapiens
Source: Harmonizome dataset HMDB Metabolites of Enzymes
Set type: metabolite
Association: protein-metabolite associations by manual literature curation
Measurement: association by literature curation

Genes (34):
APOA1, APOA4, APOA5, APOB, APOC3, APOE, CD36, CEL, CES1, CETP, CPT1A, CPT1B, CPT2, DGAT1, DGAT2, LIPA, LIPC, LIPE, LIPF, LIPG, LPL, MGLL, MOGAT1, MOGAT2, MOGAT3,
MTTP, P4HB, PLB1, PNLIP, PNLIPRP1, PNLIPRP2, PNPLA3, PNPLA4, SLC27A1

Set: TG(20:1(11Z)/20:3(5Z,8Z,11Z)/22:2(13Z,16Z))
Link: http://www.hmdb.ca/metabolites/HMDB50537
